Deep dermal perivascular inflammatory infiltrate
Homo sapiens, Human Phenotype Ontology gene annotations

Numerous lymphocytes surrounding blood vessels in the deep part of the dermis.

Identifier: HP:0031191
Synonyms: Deep perivascular inflammatory infiltrate
Parent terms: is a Inflammatory abnormality of the skin

Genes with this phenotype in their diseases (1):
- NLRP3 (NLR family pyrin domain containing 3): Muckle-Wells syndrome (OMIM:191900, 1/1)
